Organism: Xenopus laevis
Source: Alliance of Genome Resources disease annotations
Evidence codes: IEA electronic annotation

Associated genes (1):
- polr1a.L (polymerase (RNA) I polypeptide A L homeolog): implicated via orthology, IEA based on POLR1A (Hsa)

Disease: acrofacial dysostosis Cincinnati type
An acrofacial dysostosis characterized by a spectrum of mandibulofacial dysostosis phenotypes, such as cleft palate, micrognathia, malar flattening, microcephaly and, in some cases, extrafacial skeletal defects. It is that has material basis in heterozygous mutation in the POLR1A gene on chromosome 2p11.
Identifier: DOID:0060353
Synonyms: AFDCIN; Cincinnati type of acrofacial dysostosis
Parent terms: is a autosomal dominant disease; is a acrofacial dysostosis; is a Mandibulofacial Dysostosis
